Structure: R1BL
Species: Caenorhabditis elegans
Database: Alliance of Genome Resources curated wild-type expression
Description: Post-embryonic cell of pedigree V5L.pppppapa, male sensory rays, neuron, darkly staining tip, open to outside.
Identifier: WBbt:0004048
Synonyms: V5L.pppppapa
Parent terms: is a post-embryonic cell; is a R1B; part of ray 1 left

Genes expressed here (30):
- arl-13 (ADP-ribosylation factor-like protein 13B): (Nematoda Life Stage, in situ reporter) PMID:15314642
- arl-6 (ADP-ribosylation factor-like protein 6): (Nematoda Life Stage, in situ reporter) PMID:15314642
- atp-2 (ATP synthase subunit beta, mitochondrial): (Nematoda Life Stage, in situ reporter) PMID:15563610
- bbs-1 (BBSome complex member BBS1): (Nematoda Life Stage, in situ reporter) PMID:14520415
- bbs-2 (BBSome complex member bbs-2): (Nematoda Life Stage, in situ reporter) PMID:14520415
- bbs-5 (BBSome complex member bbs-5): (Nematoda Life Stage, in situ reporter) PMID:15137946
- bbs-8 (Tetratricopeptide repeat protein 8): (Nematoda Life Stage, in situ reporter) PMID:14520415
- che-13 (Intraflagellar transport protein che-13): (Nematoda Life Stage, in situ reporter) PMID:12651157
- che-2 (WD_REPEATS_REGION domain-containing protein): (Nematoda Life Stage, in situ reporter) PMID:10518500
- cwp-5 (Coexpressed With Polycystins): (Nematoda Life Stage, in situ reporter) PMID:20223935
- eat-20 (Abnormal pharyngeal pumping eat-20): (Nematoda Life Stage, immunohistochemistry) PMID:10655217
- flp-17 (FMRF-Like Peptide): (Nematoda Life Stage, in situ reporter) PMID:15081363
- flp-5 (GAKFIRF-amide): (Nematoda Life Stage, in situ reporter) PMID:15081363
- ida-1 (Receptor-type tyrosine-protein phosphatase-like ida-1): (Nematoda Life Stage, in situ reporter) PMID:11086294
- ins-2 (putative insulin-like peptide beta-type 2): (Nematoda Life Stage, in situ reporter) PMID:11274053
- klp-6 (Kinesin-like protein): (Nematoda Life Stage, in situ reporter) PMID:15753033
- ldb-1 (LIM domain-binding protein 1;LIM interaction domain-containing protein): (Nematoda Life Stage, in situ reporter) PMID:10993673
- lov-1 (Location of vulva defective 1): (Nematoda Life Stage, in situ reporter) PMID:15563610; (Nematoda Life Stage, in situ reporter) PMID:10517638
- mab-20 (Semaphorin-2A): (Nematoda Life Stage, in situ reporter) PMID:10648234
- mab-3 (Protein male abnormal 3): (Nematoda Life Stage, in situ reporter) PMID:11003845
- mec-6 (Mechanosensory abnormality protein 6): (Nematoda Life Stage, in situ reporter) PMID:12478294
- nphp-1 (Nephrocystin-1-like protein): (Nematoda Life Stage, in situ reporter) PMID:15817158
- nphp-4 (uncharacterized protein): (Nematoda Life Stage, in situ reporter) PMID:15817158
- osm-12 (BBSome complex member bbs-7): (Nematoda Life Stage, in situ reporter) PMID:14520415
- osm-5 (Intraflagellar transport protein 88 homolog): (Nematoda Life Stage, immunohistochemistry) PMID:11290289; (Nematoda Life Stage, in situ reporter) PMID:11290289
- osm-9 (Ion transport domain-containing protein): (Nematoda Life Stage, in situ reporter) PMID:18037411
- pkd-2 (Polycystin-2): (Nematoda Life Stage, in situ reporter) PMID:15563610; (Nematoda Life Stage, in situ reporter) PMID:18261976; 5 more
- sop-3 (Mediator complex subunit 1;Mediator of RNA polymerase II transcription subunit 1.1): (Nematoda Life Stage, in situ reporter) PMID:11171401
- stam-1 (Signal transducing adapter molecule 1): (Nematoda Life Stage, in situ reporter) PMID:17581863
- unc-130 (Forkhead box protein unc-130): (Nematoda Life Stage, in situ reporter) PMID:11018016
